microRNA set: FAM211A
Species: Homo sapiens
Database: miEAA, NPInter mature

microRNAs (25):
- hsa-miR-129-5p
- hsa-miR-136-3p
- hsa-miR-140-3p
- hsa-miR-145-3p
- hsa-miR-193b-3p
- hsa-miR-199a-5p
- hsa-miR-199b-5p
- hsa-miR-200c-3p
- hsa-miR-212-5p
- hsa-miR-214-5p
- hsa-miR-22-3p
- hsa-miR-223-3p
- hsa-miR-224-5p
- hsa-miR-31-5p
- hsa-miR-339-5p
- hsa-miR-375-3p
- hsa-miR-379-3p
- hsa-miR-382-5p
- hsa-miR-485-3p
- hsa-miR-491-3p
- hsa-miR-539-3p
- hsa-miR-542-3p
- hsa-miR-652-3p
- hsa-miR-665
- hsa-miR-758-3p
